Organism: Homo sapiens
Source: Harmonizome dataset WikiPathways Pathways 2024
Set type: pathway
Association: protein-pathway associations from curated pathways
Measurement: association by literature curation

Genes (8):
- TDO2 (tryptophan 2,3-dioxygenase)
- KMO (kynurenine 3-monooxygenase)
- KYNU (kynureninase)
- NMNAT1 (nicotinamide nucleotide adenylyltransferase 1)
- AFMID (arylformamidase)
- HAAO (3-hydroxyanthranilate 3,4-dioxygenase)
- NADSYN1 (NAD synthetase 1)
- QPRT (quinolinate phosphoribosyltransferase)

Set: NAD biosynthesis II from tryptophan
Link: https://www.wikipathways.org/pathways/WP2485.html
